Compound: PD228797
Species: Homo sapiens
Database: Probes & Drugs

Targets (8):
- CYP1A2 (cytochrome P450 family 1 subfamily A member 2): biochemical pActivity 5.5
- CYP2C19 (cytochrome P450 family 2 subfamily C member 19): biochemical pActivity 4.8
- CYP2D6 (cytochrome P450 family 2 subfamily D member 6 (gene/pseudogene)): biochemical pActivity 6.25
- CYP3A4 (cytochrome P450 family 3 subfamily A member 4): biochemical pActivity 5.5
- KMT2A (lysine methyltransferase 2A): biochemical pActivity 4.65
- MEN1 (menin 1): biochemical pActivity 4.65
- RECQL (RecQ like helicase): biochemical pActivity 4.8
- RORC (RAR related orphan receptor C): biochemical pActivity 6.15
